Organism: Drosophila melanogaster
Source: Alliance of Genome Resources disease annotations
Evidence codes: IEA electronic annotation

Associated genes (1):
- ATP8B (ATPase 8B): implicated via orthology, IEA based on ATP8B1 (Hsa)

Disease: intrahepatic cholestasis of pregnancy 1
An intrahepatic cholestasis of pregnancy characterized by autosomal dominant inheritance that has material basis in mutation in the ATP8B1 gene on chromosome 18q21.
Identifier: DOID:0070228
Synonyms: ICP1; pregnancy related cholestasis 1
Parent terms: is a autosomal dominant disease; is a intrahepatic cholestasis of pregnancy
